# ISX (intestine specific homeobox)

Organism: Homo sapiens
Source: ChEA3, ARCHS4 co-expression library
Content: the 300 genes whose expression follows the factor's most closely across public RNA-seq samples

Co-expressed genes (300):
MYO1A, VIL1, MEP1A, CLRN3, CLCA1, CDHR5, GUCY2C, CDH17, GPA33, CDHR2, BTNL3, EPS8L3, LGALS4, PHGR1, MOGAT2, TMIGD1, CDX1, KRT20, AMN, GUCA2A, CHP2, SI, MISP, SLC6A19, BTNL8,
ZG16, PRR15L, SLC5A1, ACE2, MEP1B, SLC39A5, XPNPEP2, MUC13, TSPAN8, FABP1, HNF4G, NHERF4, SLC10A2, CES2, MTTP, HSD11B2, CPO, ENPEP, ALDOB, GUCA2B, PLS1, FABP2, MUC17, PRAP1, DPEP1,
ANPEP, FAM3D, IHH, ACE, GBA3, ENTPD8, APOBEC1, ADAMDEC1, SLC7A9, BAIAP2L2, RBP2, TM6SF2, HNF4A, SLC26A3, SELENOP, USH1C, DEFA6, CYP4F12, GNA11, NAALADL1, SLC13A2, DHRS11, FABP6, TM4SF20, EPCAM,
PPP1R14D, TMEM253, HEPH, DGAT1, ADGRG7, ST6GALNAC1, SDCBP2, CDX2, CREB3L3, CLDN7, MUC3A, SLC15A1, SLC51B, HHLA2, SLC23A1, ITLN2, CDC42EP5, TRIM15, FUT3, NR1I2, NXPE4, SPINK4, TUBAL3, PTPRH, MGAM,
TMEM54, ACSL5, SLC9A3, MYO1D, AOC1, NLRP6, LRRC19, MYH14, TFF3, MAOA, MS4A12, KHK, PRR15, CAPN5, MTMR11, ARHGEF16, NKX6-3, PLA2G2A, LYPD8, URAD, SLC5A9, CGN, CCL15-CCL14, REG4, NXPE1,
SLC5A12, CHGA, B3GNT3, LRRC66, PLCB3, MALRD1, DEFA5, PLEKHG6, PYY, APOA4, TJP3, TMEM45B, SULT1A2, CLDN15, ANO9, ST14, IGHA2, ERICH4, TDP2, TMEM82, CLCA4, MYO15B, CLDN3, PIGR, SEMA4G,
TMEM37, CEACAM1, CA7, PCK2, SLC44A4, TMEM238L, ATP8B1, TST, SOWAHA, NR1H4, MALL, MGAT4B, MYO7B, DQX1, PBLD, GCNT3, FCGBP, KCNJ13, ENTPD5, DDC, SACK1E, AGPAT2, PLB1, SLC17A4, PLA2G12B,
FXYD3, HSD17B11, HKDC1, SLC34A3, TRIM31, CALML4, CYP4F2, CUBN, AKR7A3, TBX10, UGT2B17, CYP2C18, ACADS, KLF5, MUC2, REEP6, GMDS, CEACAM7, PCK1, ENPP7, CLDN23, LGALS2, REG3A, GGT6, ANKS4B,
CCL25, IL22RA1, EPS8L2, DPP4, GPR160, DMBT1, SMPD3, GIPC2, CA4, CYP2J2, B3GALT5, AQP8, ESRRA, POF1B, VILL, PRSS8, OLFM4, EPB41L4B, NOX1, C3orf85, CEACAM5, OTOP2, ATP1A1, TPRN, NBL1,
ABCG2, ERBB3, ACY1, CBLC, ALPI, OAT, NEURL1B, IGHA1, ADTRP, ADH1C, TMPRSS2, STAP2, GATA5, VIPR1, TM4SF5, PEPD, ITLN1, RAPGEFL1, CES3, LRRC31, ELMO3, ETHE1, AGR2, MS4A10, SLC1A1,
FOXA3, GSTA1, SLC28A1, MYO5B, SLC13A1, TINAG, EPHX2, RNF128, RAB17, SPINT1, RETSAT, ACSS2, VDR, GPT, CAPN9, GDA, ITM2C, ZBTB7B, ABO, SMIM24, FAM3B, SELENBP1, JCHAIN, CAMSAP3, MMP15,
A1CF, SUCLG2, HDHD3, CCDC68, GLYCTK, PHETA1, LGALS3, TMC4, SULT1A4, TTC38, SLC46A3, BCL2L15, KCNK5, HGD, HSD17B2, HMGCS2, SLC67A1, SLC26A2, UNC5CL, TRPM4, SLC35D2, GOLM1, REP15, SLC36A1, LLGL2
